Organism: Homo sapiens
Source: Enrichr
Each entry lists genes read from a pathway figure of a published paper.

## PMC7020042 F6
Genes: CEBPA, GSK3A, APC, FAS, TYR

## PMC7910064 F5
Genes: IDH1, TG, PPARA, G6PD, HADHA, G6PDX, FAS, CD36

## PMC7761462 F1
Genes: TGM2, APC, WNT3A, CTNNB1, LRP5, WNT2, WNT4, PGF

## PMC6899977 F3
Genes: TH, SMAD4, CLMP, SMO, STAT3, CDH1

## PMC7889978 F2
Genes: TLR1, IMPACT, ELF3, COP1, NPR1, BIN2

## PMC4632302 F9
Genes: ENDOG, CASP9, APAF1, CASP3, BID

## PMC7564329 F6
Genes: IL4, IL4R, GABRA6, KCNN4, SCN1A

## PMC6500763 F1
Genes: TGFB1, BBC3, EGR1, PTEN, MDM2

## PMC3733450 F2
Genes: STK11, RHEB, PRKAG2, VHL, PTEN, TSC2, TSC1, MTOR

## PMC3212439 F5
Genes: MYD88, STAT1, TRAF6, IRF3, TRAF3, TNF, TLR4

## PMC6938454 F1
Genes: GSK3B, PTEN, TSC2, TSC1, PDK1

## PMC7469280 F3
Genes: CD40, JUN, ECSIT, TRAF6, FOS, LRP5, MMP9, HIF1A

## PMC7750564 F1
Genes: PEBP1, TRAF3, TRAF2, BIRC2, NLK, RELB, BIRC3, RAF1

## PMC7754001 F7
Genes: TGFB1, SMAD3, SMAD2, SMAD4, DEK, TGFBR2

## PMC3779868 F1
Genes: INPP4B, RASGRP1, INPP4A, PTEN, PDK1, ITK

## PMC7248192 F2
Genes: IL6, TXNIP, NLRP3, GAPDH-PS15, VCAM1, GAPDH, ICAM1

## PMC6642071 F1
Genes: MSRA, CBS, BHMT, CHDH, MSRB1, MSRB2

## PMC8037356 F7
Genes: ILK, PTEN, ULK1, BRAF, RICTOR, EIF4E, MTOR, EIF2A

## PMC6966572 F2
Genes: CXCL10, CXCL9, APC, TBK1, IRF3, CTLA4, CCR7

## PMC7916440 F2
Genes: GSK3B, BAD, STAT3, BAX, PDK1

## PMC7201649 F10
Genes: ENDOG, CAT, FAS, TRADD, FADD, AHR, TNF

## PMC7215397 F3a
Genes: PXN, PLP2, KDR, BCL2, GRB2, VCL

## PMC7545926 F8
Genes: GSK3B, CXCR4, MYC, BCL2, BAX, MTOR

## PMC7404222 F1
Genes: ABI3, BIN2, ABI1, ICE1, BAK1

## PMC7854724 F6
Genes: SMAD3, SMAD2, TGFB3, SMAD4, ALPL, TGFBR1, TGFBR2

## PMC7376555 F4
Genes: SEC61G-PS2, SEC61G-PS3, SEC61G, SEC61G-PS1, CDT1, CDH1, CWH43, SEC63, SEC62

## PMC3840450 F2
Genes: RELA, CYLD, BCL10, HES1, RELB, NFKB2, MALT1

## PMC7937872 F7
Genes: SRC, EGF, GPER1, LCT, EGFR

## PMC7012475 F1
Genes: IL1B, TF, PIGF, TRF, VCAM1, TLR4

## PMC7408991 F4
Genes: NQO1, KEAP1, MAK, SIRT1, FOXO3

## PMC4403295 F2
Genes: VAPB, MFN2, NLRP3, PTEN, VDAC1, MFN1, PML

## PMC6413120 F1
Genes: MDC1, PARP1, MRE11, ATM, BRCA1, RAD50

## PMC6395542 F2
Genes: MVK, AIM2, ABCA1, NLRP3, ABCG1

## PMC7723774 S1
Genes: PTH, BMP2, HES1, HES5, RUNX2

## PMC7060917 F5
Genes: PDE4D, KDR, PPARG, LTA4H, ESR1, EGFR

## PMC7244035 F7
Genes: GSK3B, APC, MYC, PRC1, KIF23, AMER1

## PMC7682230 F3
Genes: EGLN1, SP1, VHL, IKZF1, HIF1A

## PMC7038193 F3
Genes: SRC, SP1, CLDN4, MAK, MDM2

## PMC7664432 F1
Genes: ZEB1, SMO, STAT3, CDH1, GLI2

## PMC7685642 F1
Genes: PLP2, PTEN, TSC2, TSC1, RICTOR, EIF4E, MTOR, RHOB


Collection: PFOCR Pathways 2023
